# WP449 Complement and Coagulation Cascades

Organism: Mus musculus
Source: miEAA, miRWalk Pathways mature

microRNAs (9):
- mmu-miR-301b-3p
- mmu-miR-362-5p
- mmu-miR-340-5p
- mmu-miR-9-5p
- mmu-miR-19b-3p
- mmu-miR-17-5p
- mmu-miR-451a
- mmu-miR-223-3p
- mmu-miR-149-5p
